# regulation of collagen metabolic process

Organism: Homo sapiens
Source: Gene Ontology annotations
Aspect: biological process
Evidence codes: IDA direct assay

Any process that modulates the frequency, rate or extent of the chemical reactions and pathways resulting in the metabolism of collagen, any of a group of fibrous proteins of very high tensile strength that form the main component of connective tissue in animals.

Genes annotated directly (1):
- MFAP4 (microfibril associated protein 4): involved in, IDA (occurs in fibroblast of dermis) PMID:22355679

Further genes annotated to more specific terms (48):
- AMELX (amelogenin X-linked)
- BMP4 (bone morphogenetic protein 4)
- CBX8 (chromobox 8)
- CIITA (class II major histocompatibility complex transactivator)
- CREB3L1 (cAMP responsive element binding protein 3 like 1)
- CST3 (cystatin C)
- CYGB (cytoglobin)
- CYP7A1 (cytochrome P450 family 7 subfamily A member 1)
- DDR2 (discoidin domain receptor tyrosine kinase 2)
- EMILIN1 (elastin microfibril interfacer 1)
- ERRFI1 (ERBB receptor feedback inhibitor 1)
- F2 (coagulation factor II, thrombin)
- F2R (coagulation factor II thrombin receptor)
- FAP (fibroblast activation protein alpha)
- GOT1 (glutamic-oxaloacetic transaminase 1)
- IL10 (interleukin 10)
- IL10RA (interleukin 10 receptor subunit alpha)
- IL6 (interleukin 6)
- IL6R (interleukin 6 receptor)
- INHBA (inhibin subunit beta A)
- ITGA2 (integrin subunit alpha 2)
- ITGB1 (integrin subunit beta 1)
- KLF15 (KLF transcription factor 15)
- LARP6 (La ribonucleoprotein 6, translational regulator)
- MIR145 (microRNA 145)
- MIR149 (microRNA 149)
- MIR218-1 (microRNA 218-1)
- MIR29A (microRNA 29a)
- MIR29B1 (microRNA 29b-1)
- MIR92A1 (microRNA 92a-1)
- MYB (MYB proto-oncogene, transcription factor)
- NOTCH1 (notch receptor 1)
- NPPC (natriuretic peptide C)
- PPARD (peroxisome proliferator activated receptor delta)
- PRDX5 (peroxiredoxin 5)
- RAP1A (RAP1A, member of RAS oncogene family)
- RGCC (regulator of cell cycle)
- RUNX1 (RUNX family transcription factor 1)
- SCX (scleraxis bHLH transcription factor)
- SERPINB7 (serpin family B member 7)
- SERPINF2 (serpin family F member 2)
- SUCO (SUN domain containing ossification factor)
- TGFB1 (transforming growth factor beta 1)
- TGFB3 (transforming growth factor beta 3)
- UCN (urocortin)
- VIM (vimentin)
- VSIR (V-set immunoregulatory receptor)
- WNT4 (Wnt family member 4)

Identifier: GO:0010712
Synonyms: regulation of collagen metabolism
Parent terms: is a regulation of metabolic process
Regulates: regulates collagen metabolic process
Child terms with annotated genes: regulation of collagen catabolic process (4); negative regulation of collagen metabolic process (20); positive regulation of collagen metabolic process (25); regulation of collagen biosynthetic process (44)
